Disease: Dowling-Degos Disease 2
Species: Rattus norvegicus
Database: Rat Genome Database disease ontology annotations
Identifier: DOID:9006393
Synonyms: DDD2; POFUT1-related condition
Parent terms: is a Dowling-Degos disease
Evidence codes: ISO sequence orthology

Genes annotated directly (1):
- Pofut1 (protein O-fucosyltransferase 1): ISO from OMIM; ISO from ClinVar PMID:25157627
